# PPARGC1B (PPARG coactivator 1 beta)

Organism: Homo sapiens
Source: RegNetwork

Targets (5):
- AKT1 (AKT serine/threonine kinase 1)
- ESR1 (estrogen receptor 1)
- ESRRG (estrogen related receptor gamma)
- HCFC1 (host cell factor C1)
- HNF4A (hepatocyte nuclear factor 4 alpha)
